Organism: Homo sapiens
Source: Enrichr library Azimuth 2023
Set type: marker genes of a cell type
Resource: https://azimuth.hubmapconsortium.org/

Genes (9):
- AC018359.1
- CACNA1A (calcium voltage-gated channel subunit alpha1 A)
- CCK (cholecystokinin)
- DACH1 (dachshund family transcription factor 1)
- DSP (desmoplakin)
- MLN (motilin)
- PDE4D (phosphodiesterase 4D)
- RFX6 (regulatory factor X6)
- TPH1 (tryptophan hydroxylase 1)

Gene list: Fetal Development-L2-Intestine-Chromaffin Cells
